Organism: Homo sapiens
Source: Harmonizome dataset CCLE Cell Line Gene CNV Profiles
Set type: cell line
Association: gene-cell line associations by copy number variation of gene across cell lines
Measurement: copy number variation by microarray

High copy number (530):
LOC284661, MSI2, KIF27, MIR1915HG, MIR1915, SKIDA1, RMND5A, RNF103-CHMP3, MLLT10, RUNX3, MIR378F, HNRNPR, HTR1D, RPL11, ELOA, ID3, ELOA-AS1, HMGCL, LYPLA2, E2F2, GALE, PITHD1, FUCA1, CNR2, MDS2,
ZNF436-AS1, ZNF436, CLIC4, TCEA3, ASAP3, RCAN3AS, NIPAL3, RCAN3, IL22RA1, STPG1, IFNLR1, LOC284632, GRHL3, ACSM2B, SRSF10, MYOM3, PNRC2, MLYCD, BTBD16, NBPF3, LATS1, LINC01346, MIR4675, PLXDC2, HMGN2,
RPS6KA1, MIR1976, MIR3680-2, MIR3680-1, SRRM1, C1QB, MIR4684, C1QC, C1QA, EPHA8, MIR3115, MIR4253, TEX46, EPHB2, KDM1A, LUZP1, ALPL, RAP1GAP, USP48, LDLRAD2, HSPG2, LOC100506801, NEBL-AS1, PDIK1L, TUBA3D,
MTFR1L, LOC646471, SELENON, AUNIP, PAQR7, MIR3917, SLC30A2, TRIM63, STMN1, LDLRAP1, EXTL1, PAFAH2, MAN1C1, MACO1, RHCE, SYF2, MIR548AC, NCMAP, NEBL, ECE1, FAM43B, HP1BP3, MUL1, CAMK2N1, SH2D5,
LINC01141, KIF17, PINK1, DDOST, EIF4G3, DHDDS, LIN28A, FAM110D, ZNF593, CNKSR1, CATSPER4, SH3BGRL3, CEP85, WNT4, RSRP1, AJAP1, ZBTB40, PADI4, PADI6, RCC2, PRKG1, VWA5B1, CD52, UBXN11, CRYBG2,
ZNF683, GGT8P, SDHB, PADI2, PADI1, UTS2, VAMP3, PER3, MIR4417, TMEM50A, MIR4632, PLA2G2F, PLA2G5, PLA2G2A, PLA2G2D, OTUD3, PLA2G2E, TNFRSF9, ACTL8, IGSF21, KLHDC7A, AKR7A2, PARK7, SLC66A1, ERRFI1,
PLA2G2C, UBXN10, EMC1, MRTO4, AKR7A3, LOC100506730, TAS1R2, ALDH4A1, MIR4695, PAX7, MIR4689, CDA, PRDM2, PADI3, CROCCP2, ARHGEF10L, TMCO4, RNF186, NBL1, MICOS10-NBL1, MICOS10, HTR6, CAPZB, DRAXIN, FBXO2,
FBXO6, MAD2L2, DISP3, FHAD1, KIAA2013, PLOD1, MIIP, MFN2, TNFRSF8, CFAP107, AGTRAP, MTHFR, AADACL4, DHRS3, AADACL3, ATP13A2, PRAMEF12, RNU6-48P, MFAP2, TNFRSF1B, LINC00339, UBR4, ACOT7, GPR153, RPL22,
HES3, MIR34A, AKR7L, ICMT, RNF207, CHD5, NOL9, PLEKHG5, TAS1R1, TNFRSF25, THAP3, PHF13, ZBTB48, DNAJC11, KLHL21, DKK1, PRKG1-AS1, CPLANE2, ARHGEF19, SPATA21, MIR4252, ESPN, HES2, PDPN, DFFA,
CENPS, CORT, CENPS-CORT, MTOR-AS1, ANGPTL7, UBIAD1, PRAMEF11, FBXO44, LOC400736, NPPB, NPPA-AS1, NPPA, CLCN6, VPS13D, GPR157, PRAMEF1, CDC42, KCNAB2, NECAP2, SZRD1, NBPF1, TMEM201, FBXO42, RBP7, MASP2,
TARDBP, CIROZ, MTOR, SRM, EXOSC10, SLC2A5, SLC2A7, CELA3A, CA6, PEX14, CROCCP3, SLC45A1, EPHA2, NMNAT1, LRRC38, PRAMEF16, HSD17B1, MLX, COASY, PSMC3IP, SPEN-AS1, IFFO2, UQCRHL, CTRC, CASP9,
EFHD2, CELA2B, CELA2A, SLC25A34, AGMAT, FBLIM1, DNAJC16, TMEM82, PGD, CASZ1, UBE4B, LZIC, PRAMEF17, ZBTB17, SRARP, SPEN, CTNNBIP1, ROMO1, NAGLU, TMEM51-AS1, PRAMEF14, RETREG3, PRAMEF15, PRAMEF9, MST1P2,
FAM133DP, ACTR3BP2, PIK3CD-AS1, DDI2, TMEM51, NPHP4, FAM131C, HSPB7, CLCNKB, CLCNKA, PRAMEF19, LOC391003, CLSTN1, NFS1, PIK3CD, RBM39, H6PD, ENO1-AS1, ENO1, SPSB1, LMTK1, PHF20, PRAMEF20, CELA3B, CAMTA1,
TMEM236, HNRNPCL2, CROCC, POU6F2, ZNF385B, KAZN, SLC25A33, PRAMEF10, PRAMEF4, PLEKHM2, PABPC1P2, ZEB2-AS1, ARHGAP15, LOC284788, LINC00261, FOXA2, ACVR2A, KYNU, ORC4, TEX41, RYR2, PTH2R, RERE, ZEB2, ALDOB,
ZNF189, BAAT, MRPL50, LYPD6, YY1P2, LYPD1, PLPPR1, ZRANB3, ARL5A, NXPH2, MMADHC, SPOPL, HNRNPCL1, LOC649330, DEFB132, SIRPG, MAP2, DEFB129, QTMAN, LOC100289473, LOC100507600, MCM6, LCT, CXCR4, DARS1,
TRIB3, UNC80, SOX12, C20orf202, SIRPD, PIKFYVE, ZCCHC3, TMEM74B, RAB3GAP1, PDYN, MAP3K19, SIRPA, HNMT, TCF15, CSNK2A1, SLC52A3, SRXN1, CPS1-IT1, CACNB4, MYL1, RPE, ACADL, KANSL1L, LANCL1, TBC1D20,
DEFB128, LINC01433, PRNP, ADRA1D, IDH1-AS1, IDH1, CCDC74A, FKBP1A, SDCBP2, FKBP1A-SDCBP2, SDCBP2-AS1, SNPH, NSFL1C, NRSN2, UBXN4, SIRPB2, SESTD1, DEFB126, STK35, MIR128-1, DEFB127, PSMF1, RBCK1, RND3, C20orf141,
TMEM239, CPXM1, PCED1A, SLC4A11, EBF4, CCNT2-AS1, ACMSD, CCNT2, VPS16, RWDD1, ITPA, STAM2, PTPRA, HDAC2, FAM110A, MARCKS, MROCKI, ANGPT4, PRNT, PRND, TGM6, SNORD119, SNRPB, CPS1, TGM3,
CALHM5, CALHM4, SCP2D1-AS1, SCP2D1, LOC100270804, LINC00652, SMOX, MIR103B2, MIR103A2, KIF5C, LINC03124, EPC2, CCNYL1, PLEKHM3, FZD5, MIR4775, CRYGC, CRYGB, CRYGD, CRYGA, LOC100507443, CDRT15P3, SPEF1, CDC25B, CENPB,
NAA20, RIN2, LYPD6B, RAD21L1, ADAM33, GFRA4, ATRN, SIGLEC1, FAM162B, KIF1B, KPNA5, ZUP1, ZNF343, SNORD110, NOP56, SNORA51, SNORD56, SNORD86, SNORD57, MIR1292, IDH3B, RSPH4A, MIR3679, HS3ST5, LZTS3,
LINC00851, DZANK1, MIR3192, PRPF40A, FASTKD5, RBBP9, POLR3F, UBOX5-AS1, UBOX5, AVP, OXT, DDRGK1, MRPS26, GNRH2, RIF1, SMIM26, SEC23B, MIR4773-1, MIR4773-2, TNFAIP6, MIR3941, ARMS2, PLEKHA1, DTD1, NEB,
SLC23A2, RASSF2, AP5S1, SCRT2, OVOL2

Low copy number (57):
- CCDC63 (coiled-coil domain containing 63)
- CSH1 (chorionic somatomammotropin hormone 1)
- CSH2 (chorionic somatomammotropin hormone 2)
- GH2 (growth hormone 2)
- NBPF6 (NBPF member 6)
- LOC389765
- SOX2-OT (SOX2 overlapping transcript)
- NPY1R (neuropeptide Y receptor Y1)
- NPY5R (neuropeptide Y receptor Y5)
- LINC00639 (long independently transcribed non-coding RNA 639)
- CASP6 (caspase 6)
- PLA2G12A (phospholipase A2 group XIIA)
- LINC00536 (long independently transcribed non-coding RNA 536)
- CBLB (Cbl proto-oncogene B)
- BDKRB2 (bradykinin receptor B2)
- SLC44A5 (solute carrier family 44 member 5)
- TNIK (TRAF2 and NCK interacting kinase)
- RHOU (ras homolog family member U)
- LOC285692
- HBG2 (hemoglobin subunit gamma 2)
- PCNX2 (pecanex 2)
- BRI3BP (BRI3 binding protein)
- MCUB (mitochondrial calcium uniporter dominant negative subunit beta)
- DCHS2 (dachsous cadherin-related 2)
- MID1 (midline 1)
- PDE4D (phosphodiesterase 4D)
- TUBBP5 (tubulin beta pseudogene 5)
- AFG2A (AAA ATPase AFG2A)
- NINJ2 (ninjurin 2)
- ADCY8 (adenylate cyclase 8)
- LINC00673 (long independently transcribed non-coding RNA 673)
- PTCHD1-AS (PTCHD1 and PHEX antisense RNA)
- PIGZ (phosphatidylinositol glycan anchor biosynthesis class Z (Gwada blood group))
- NCBP2AS2 (NCBP2 antisense 2 (head to head))
- NCBP2 (nuclear cap binding protein subunit 2)
- NEGR1-IT1 (NEGR1 intronic transcript 1)
- DDTL (D-dopachrome tautomerase like)
- NPSR1-AS1 (NPSR1 antisense RNA 1)
- CCNE1 (cyclin E1)
- RARB (retinoic acid receptor beta)
- CLDN10-AS1 (CLDN10 antisense RNA 1)
- GSTT2B (glutathione S-transferase theta 2B)
- ATG7 (autophagy related 7)
- LINC00221 (long independently transcribed non-coding RNA 221)
- CLDN10 (claudin 10)
- OR2G6 (olfactory receptor family 2 subfamily G member 6)
- DOCK4 (dedicator of cytokinesis 4)
- ADAM5 (ADAM metallopeptidase domain 5 (pseudogene))
- ADAM3A (ADAM metallopeptidase domain 3A (pseudogene))
- LOC340357
- RYR3 (ryanodine receptor 3)
- SLC39A11 (solute carrier family 39 member 11)
- KCNG2 (potassium voltage-gated channel modifier subfamily G member 2)
- CATSPER2 (cation channel sperm associated 2)
- CYP2A7 (cytochrome P450 family 2 subfamily A member 7)
- DLGAP1 (DLG associated protein 1)
- CKMT1A (creatine kinase, mitochondrial 1A)

Gene list: C3A
